Organism: Homo sapiens
Source: Enrichr library COMPARTMENTS Curated 2025
Set type: proteins located in a subcellular compartment
Resource: https://compartments.jensenlab.org/Search

Genes (12):
BCCIP, CCNC, CCNK, CCNT1, CCNT2, CDK12, CDK13, CDK19, CDK8, CDK9, MED12, MED13

Gene list: NUCLEAR CYCLIN-DEPENDENT PROTEIN KINASE HOLOENZYME COMPLEX
